Phenotype: reduced body bend
Species: Caenorhabditis elegans
Database: WormBase phenotype annotations
Description: The maximum ventral and dorsal flex of the animal is reduced compared to that observed for control animals.
Identifier: WBPhenotype:0001307
Parent terms: is a body bend variant

Genes whose perturbation gives this phenotype (3):
- ckr-1 (G-protein coupled receptors family 1 profile domain-containing protein): (allele) WBPaper00062141
- ckr-2 (G-protein coupled receptors family 1 profile domain-containing protein): (allele) WBPaper00062141
- nlp-12 (Neuropeptide-Like Protein): (allele) WBPaper00062141
